Gene list: PMC2910728__F6
Species: Homo sapiens
Database: Harmonizome dataset PFOCR Pathway Figure Associations 2023
Description: Absence of Inhibin Alpha and Retinoblastoma Protein Leads to Early Sertoli Cell Dysfunction (Pathway Figure Optical Character Recognition, )
Study: PMC2910728
Link: https://pfocr.wikipathways.org/figures/PMC2910728__F6.html
Set type: pathway

Genes (8):
ACVR1, APAF1, BBC3, CDK4, CDKN2A, E2F1, FSHR, SMAD3
